Organism: Homo sapiens
Source: ChEA3, Enrichr query co-occurrence library
Content: the 300 genes that most often appear with the factor in gene lists submitted for enrichment analysis

Co-occurring genes (298):
NR2F1, PXDN, NCOA3, BHLHE40, NFIB, CCND1, THBS1, NFIA, IGFBP5, DDR2, EGR1, JUN, SOX9, NRP1, MEIS2, DLEC1, CCN1, IGFBP3, CYP1B1, CXCL12, KLF4, EFNB2, ID2, CAV1, FN1,
SGK1, ID3, PRSS23, ZFHX3, SOX4, EPAS1, MEIS1, ZFP36L1, VIM, CCN2, FOS, TIMP3, MARCKS, MYC, ID1, TPM1, SERPINB8, SEMA3C, COL1A2, DDIT4, EBF1, PLK2, DUSP6, ETS1, IRS1,
COL4A1, LRIG1, CDH11, AURKB, PLPP3, NELL2, COL3A1, ZEB2, LPAR1, CDKN1A, FBN1, MYLK, GATA3, JAG1, PIK3R1, AHNAK, CITED2, TINAGL1, ADAMTS1, DCN, PHLDA1, FOXC1, GATD3, IGF1R, CALD1,
TGFBI, TXNIP, ACTA2, MLF2, WNT5A, SPARC, PDGFRA, ARID5B, TGFB2, IGFBP7, COL12A1, KLF6, SLIT2, PBX1, MECOM, COL4A2, EFEMP1, HOOK2, EMP1, COL1A1, DAB2, AKAP12, ANXA1, CRIM1, SULF2,
EGFR, CADM1, DPYSL3, MAFB, IGFBP4, TCF7L2, CTDSP2, FOSL2, RND3, TNC, NR4A2, TNS3, PXMP2, MEF2C, COL5A1, TBX3, FOXP1, CD44, OSER1, DPYSL2, EPHA4, ID4, VCAN, PTP4A3, SFRP1,
MAP1B, CEBPD, SMIM29, TGFBR2, NFIX, DUSP12, RHOB, GJA1, BMP4, TSC22D1, GSN, DUSP4, IRX3, ALCAM, JUNB, BCL6, EFNA5, TGFBR3, NDRG1, CELSR1, COL18A1, HHAT, SMAD3, ROBO1, IRS2,
CCND2, TM4SF1, MAF, ADM, ATP1B1, RUNX1T1, PALLD, IER3, COL5A2, FSTL1, GAS1, RBMS3, CDH2, LAMB1, HSPB1, TAGLN, SULF1, KRT18, KITLG, TBX2, RUNX1, MYOF, PRNP, FHL2, ENC1,
NAV2, NUAK1, TFAP2A, ACKR3, FST, ZFP36L2, KCTD12, LTBP1, NR3C1, BTG1, FLRT2, ERRFI1, FGFR1, GDF15, TIMP2, SERPINE2, LGALS1, PCDH7, MRTFA, DHRS3, ZFHX4, MYO1B, MGP, TNS1, TGM2,
ANXA2, NEDD9, TFPI, MGLL, CNN3, ALDH1A3, LIMCH1, PDGFRB, CLU, SNAI2, ACTB, MEST, TEAD1, F2R, SEMA5A, HMGA2, LIFR, CAMK2N1, FZD2, LGALS3, LAMC1, ATF3, CEBPB, S100A10, CD9,
CDKN1C, NTRK2, CPE, SOX11, PRRX1, GNAS, SERPINH1, DDAH1, CCDC80, PLOD2, RHOBTB3, TRPS1, TLE1, CAVIN1, NID1, DNPEP, BCL2, BGN, PCDHB16, CD24, COL6A3, PTPRK, IGF2, LOX, LMNA,
CDK6, FAT1, FLNB, ACTN1, ITM2C, THBS2, BTG2, SPRY1, HOOK1, NPRL3, PPARG, FGFR2, ARHGAP29, POLR1G, MN1, PTN, SLC38A2, CAV2, RAI14, KLF9, CXCR4, PCDH18, ABCA1, ZBTB20, AUTS2,
RGS2, FZD1, SASH1, ZEB1, EDNRB, APP, MYL9, VEGFA, AXL, TRIB1, WWTR1, DKK1, PRDM1, INHBA, BASP1, GADD45B, GNG11, STC2, AHR, PODXL, BCL11A, ETV1, FILIP1L

Transcription factor: NR2F2 (nuclear receptor subfamily 2 group F member 2)
